Set: ubiquitin protein ligase binding (GO:0031625)
Species: Danio rerio
Database: FishEnrichr library GO Molecular Function 2018
Set type: genes annotated to a Gene Ontology molecular function

Genes (28):
abtb1, cul1a, cul1b, cul2, cul3b, cul4a, cul4b, cul5a, cul5b, isg15, nedd8l, nploc4, rps27a, si:ch211-202a12, spop, spopla, spoplb, traf3ip2b, uba52, ubb, ubc, ube2d1a, ube2d1b, ube2d2, ube2d3,
ube2d4, ube2l3a, ube2l3b
